Set: Ganglioside GM3 (d18:1/22:1(13Z))
Species: Homo sapiens
Database: Harmonizome dataset HMDB Metabolites of Enzymes
Link: http://www.hmdb.ca/metabolites/HMDB11930
Set type: metabolite
Association: protein-metabolite associations by manual literature curation
Measurement: association by literature curation

Genes (39):
- CPTP (ceramide-1-phosphate transfer protein)
- PIGS (phosphatidylinositol glycan anchor biosynthesis class S)
- NPC2 (NPC intracellular cholesterol transporter 2)
- PIGO (phosphatidylinositol glycan anchor biosynthesis class O)
- PLEKHA8P1 (pleckstrin homology domain containing A8 pseudogene 1)
- GPAA1 (glycosylphosphatidylinositol anchor attachment 1)
- PIGG (phosphatidylinositol glycan anchor biosynthesis class G (EMM blood group))
- PIGA (phosphatidylinositol glycan anchor biosynthesis class A)
- CD1B (CD1b molecule)
- PIGK (phosphatidylinositol glycan anchor biosynthesis class K)
- GLTPD2 (glycolipid transfer protein domain containing 2)
- LBP (lipopolysaccharide binding protein)
- B3GALT5 (beta-1,3-galactosyltransferase 5)
- PIGY (phosphatidylinositol glycan anchor biosynthesis class Y)
- PIGB (phosphatidylinositol glycan anchor biosynthesis class B)
- PIGQ (phosphatidylinositol glycan anchor biosynthesis class Q)
- PIGU (phosphatidylinositol glycan anchor biosynthesis class U)
- PIGP (phosphatidylinositol glycan anchor biosynthesis class P)
- PIGN (phosphatidylinositol glycan anchor biosynthesis class N)
- GBA2 (glucosylceramidase beta 2)
- CD1C (CD1c molecule)
- PIGF (phosphatidylinositol glycan anchor biosynthesis class F)
- GM2A (ganglioside GM2 activator)
- PIGT (phosphatidylinositol glycan anchor biosynthesis class T)
- PIGV (phosphatidylinositol glycan anchor biosynthesis class V)
- PIGW (phosphatidylinositol glycan anchor biosynthesis class W)
- PIGX (phosphatidylinositol glycan anchor biosynthesis class X)
- PIGH (phosphatidylinositol glycan anchor biosynthesis class H)
- B3GNT5 (UDP-GlcNAc:betaGal beta-1,3-N-acetylglucosaminyltransferase 5)
- GLTP (glycolipid transfer protein)
- PIGC (phosphatidylinositol glycan anchor biosynthesis class C)
- PIGM (phosphatidylinositol glycan anchor biosynthesis class M)
- CD1D (CD1d molecule)
- CD1A (CD1a molecule)
- CD1E (CD1e molecule)
- PLEKHA8 (pleckstrin homology domain containing A8)
- PIGL (phosphatidylinositol glycan anchor biosynthesis class L)
- PIGZ (phosphatidylinositol glycan anchor biosynthesis class Z (Gwada blood group))
- GBGT1 (globoside alpha-1,3-N-acetylgalactosaminyltransferase 1 (FORS blood group))
